Organism: Homo sapiens
Source: DSigDB
Evidence: PubChem bioassay activity

Targets (1):
- NFE2L2 (NFE2 like bZIP transcription factor 2): Potency 42.1632 uM

Compound: METHYL METHANESULFONATE
